Disease: autosomal dominant keratitis
Species: Homo sapiens
Database: Alliance of Genome Resources disease annotations
Description: A keratitis characterized by corneal opacification and vascularization and foveal hypoplasia that has material basis in heterozygous mutation in the PAX6 gene on chromosome 11p13.
Identifier: DOID:0111383
Synonyms: dominantly inherited keratitis; hereditary keratitis
Parent terms: is a autosomal dominant disease; is a keratitis
Child terms with annotated genes: autosomal dominant keratitis-ichthyosis-deafness syndrome (1)
Evidence codes: IAGP association of genotype and phenotype

Associated genes (1):
- PAX6 (paired box 6): implicated, IAGP PMID:7668281; IAGP

Further genes annotated to more specific terms (1):
- GJB2 (gap junction protein beta 2)
